lipase activator activity
Mus musculus, Gene Ontology annotations

Binds to and increases the activity of a lipase, an enzyme that catalyzes of the hydrolysis of a lipid.

Identifier: GO:0060229
Parent terms: is a enzyme activator activity
Child terms with annotated genes: phospholipase activator activity (24); sphingomyelin phosphodiesterase activator activity (2); lipoprotein lipase activator activity (4)
Aspect: molecular function
Evidence codes: IDA direct assay; IEA electronic annotation; ISO sequence orthology

Genes annotated directly (3):
- Abhd5 (abhydrolase domain containing 5): enables, IDA (directly positively regulates triacylglycerol lipase activity) PMID:16679289; IDA (part of positive regulation of triglyceride catabolic process; directly positively regulates triacylglycerol lipase activity) PMID:16679289; IDA (has input Pnpla2) PMID:17074755; IDA (directly positively regulates triacylglycerol lipase activity) PMID:23066022
- Apoa5 (apolipoprotein A-V): enables, IEA; ISO
- Fabp4 (fatty acid binding protein 4, adipocyte): enables, IDA (part of triglyceride catabolic process; occurs in lipid droplet; directly positively regulates lipase activity) PMID:38216738; IDA (part of triglyceride catabolic process; occurs in lipid droplet; directly positively regulates diacylglycerol lipase activity) PMID:38216738

Further genes annotated to more specific terms (28):
- Gpihbp1 (GPI-anchored HDL-binding protein 1)
- Arl1 (ADP-ribosylation factor-like 1)
- Arhgap6 (Rho GTPase activating protein 6)
- Btk (Bruton agammaglobulinemia tyrosine kinase)
- Gngt1 (guanine nucleotide binding protein (G protein), gamma transducing activity polypeptide 1)
- Ccl5 (C-C motif chemokine ligand 5)
- Plaa (phospholipase A2, activating protein)
- Pdpk1 (3-phosphoinositide dependent protein kinase 1)
- Pdgfrb (platelet derived growth factor receptor, beta polypeptide)
- Gm2a (GM2 ganglioside activator protein)
- Ccl11 (C-C motif chemokine ligand 11)
- Arf4 (ARF GTPase 4)
- Apoc2 (apolipoprotein C2)
- Nsmaf (neutral sphingomyelinase (N-SMase) activation associated factor)
- Ccl12 (C-C motif chemokine ligand 12)
- Src (src proto-oncogene, non-receptor tyrosine kinase)
- Stx4a (syntaxin 4A (placental))
- Lck (lck proto-oncogene, Src family tyrosine kinase)
- Ccl3 (C-C motif chemokine ligand 3)
- Dlc1 (deleted in liver cancer 1)
- Fyn (Fyn proto-oncogene, Src family tyrosine kinase)
- Hras (Hras proto-oncogene, GTPase)
- Pdgfra (platelet derived growth factor receptor, alpha polypeptide)
- Casp3 (caspase 3)
- Ccl8 (C-C motif chemokine ligand 8)
- Gnb1 (guanine nucleotide binding protein (G protein), beta 1)
- Apoh (apolipoprotein H)
- Arf1 (ARF GTPase 1)
